formimidoyltetrahydrofolate cyclodeaminase activity
Canis lupus familiaris, Gene Ontology annotations

Catalysis of the reaction: 5-formimidoyltetrahydrofolate + 2 H+ = 5,10-methenyltetrahydrofolate + NH4.

Identifier: GO:0030412
Parent terms: is a ammonia-lyase activity
Aspect: molecular function
Evidence codes: IBA biological aspect of ancestor; IEA electronic annotation

Genes annotated directly (1):
- FTCD (formimidoyltransferase cyclodeaminase): enables, IEA; IBA
